EPHA4 (EPH receptor A4)
Homo sapiens, KEA3, PhosD.All library

Content: substrates predicted by PhosD

Predicted substrates (6):
- FGFR4 (fibroblast growth factor receptor 4)
- FGFR3 (fibroblast growth factor receptor 3)
- RYK (receptor like tyrosine kinase)
- EPHA4 (EPH receptor A4)
- SRC (SRC proto-oncogene, non-receptor tyrosine kinase)
- FYN (FYN proto-oncogene, Src family tyrosine kinase)
